Organism: Mus musculus
Source: Gene Ontology annotations
Aspect: cellular component
Evidence codes: EXP inferred from experiment; IBA biological aspect of ancestor; IDA direct assay; IEA electronic annotation; IMP mutant phenotype; ISO sequence orthology; ISS sequence or structural similarity; TAS traceable author statement

Genes annotated directly (58):
- Edem2 (ER degradation enhancer, mannosidase alpha-like 2): located in, EXP PMID:15579471; IEA; ISO
- Txndc5 (thioredoxin domain containing 5): located in, IDA PMID:12930873; IEA
- Ppib (peptidylprolyl isomerase B): located in, ISS; IEA
- Ggcx (gamma-glutamyl carboxylase): is active in, IDA PMID:17327402
- Gbf1 (golgi-specific brefeldin A-resistance factor 1): located in, ISO; IEA
- Dnajc1 (DnaJ heat shock protein family (Hsp40) member C1): located in, TAS PMID:14668352
- Tor4a (torsin family 4, member A): is active in, IBA
- Rcn3 (reticulocalbin 3, EF-hand calcium binding domain): located in, EXP PMID:26252542; IEA; ISO
- Txndc12: is active in, IBA | located in, IEA; ISO; ISO PMID:18628206 | part of, IDA PMID:12930873
- Ccdc134 (coiled-coil domain containing 134): is active in, ISS; IBA; IEA; ISO | located in, ISS; IEA
- Dnajc10 (DnaJ heat shock protein family (Hsp40) member C10): is active in, IBA | located in, EXP PMID:12446677; ISS; IEA; ISO
- Ces1d (carboxylesterase 1D): located in, IDA PMID:15220344; IEA; ISO
- Hspa5 (heat shock protein family A (Hsp70) member 5): is active in, IBA; ISO | located in, IDA PMID:19816510; EXP PMID:21992152; TAS; IEA; 1 more
- Sumf1 (sulfatase modifying factor 1): is active in, IDA PMID:15962010 | located in, ISS; IEA; ISO
- Fkbp10 (FK506 binding protein 10): located in, EXP PMID:11071917; IEA
- Tmem43 (transmembrane protein 43): located in, IDA PMID:18230648
- Ptgs1 (prostaglandin-endoperoxide synthase 1): is active in, IDA PMID:8521478; IDA PMID:8882280; IDA PMID:8914934
- Tbxas1 (thromboxane A synthase 1, platelet): is active in, IDA PMID:7688225
- Manf (mesencephalic astrocyte-derived neurotrophic factor): located in, EXP PMID:23956175; EXP PMID:36739529; IEA; ISO
- Foxred2 (FAD-dependent oxidoreductase domain containing 2): is active in, IBA | located in, ISS; IEA; ISO
- Ptgis (prostaglandin I2 (prostacyclin) synthase): is active in, IDA PMID:12403673
- Tor2a (torsin family 2, member A): is active in, IBA | located in, IDA PMID:20015956; IEA; ISO PMID:20015956
- Dnajc3 (DnaJ heat shock protein family (Hsp40) member C3): located in, IDA PMID:18923430
- Mzb1 (marginal zone B and B1 cell-specific protein 1): located in, IDA PMID:21093319; IEA; ISO
- Selenof (selenoprotein F): is active in, IBA | located in, IEA; ISO; ISS PMID:9535873
- Eogt (EGF domain specific O-linked N-acetylglucosamine transferase): is active in, IBA | located in, IEA
- Dnajb9 (DnaJ heat shock protein family (Hsp40) member B9): is active in, IBA | located in, IDA PMID:22267725; IEA
- Poglut2 (protein O-glucosyltransferase 2): located in, IDA PMID:11167020; IEA
- Minpp1 (multiple inositol polyphosphate histidine phosphatase 1): is active in, IDA PMID:10938126; IBA | located in, IEA; ISO
- Erlec1: is active in, IBA | located in, ISS; IEA; ISO
- Poglut1 (protein O-glucosyltransferase 1): located in, TAS; ISS; IEA; ISO
- P4hb (prolyl 4-hydroxylase, beta polypeptide): is active in, IMP PMID:31184304 | located in, ISS; IEA; ISO
- Ptgs2 (prostaglandin-endoperoxide synthase 2): is active in, IDA PMID:1339449; IDA PMID:8521478
- Vkorc1 (vitamin K epoxide reductase complex, subunit 1): is active in, IDA PMID:23928358
- Erp44: located in, EXP PMID:15652484; ISS; IEA; ISO; 1 more
- Rdh5 (retinol dehydrogenase 5): is active in, IBA | located in, IDA PMID:10739682; IDA PMID:16223484; IEA; ISO
- Resp18 (regulated endocrine-specific protein 18): located in, EXP PMID:7988462; IEA; ISO
- Bche (butyrylcholinesterase): located in, ISO; IEA
- Rdh16 (retinol dehydrogenase 16): located in, IDA PMID:16223484
- Sumf2 (sulfatase modifying factor 2): is active in, IDA PMID:15962010 | located in, ISS; IEA; ISO
- Hsp90b1 (heat shock protein 90, beta (Grp94), member 1): is active in, ISO PMID:30670477 | located in, EXP PMID:20865800; IEA; ISO
- Selenom (selenoprotein M): is active in, IBA
- Ptgds (prostaglandin D2 synthase (brain)): is active in, ISO PMID:3117794
- Os9 (amplified in osteosarcoma): is active in, IBA | located in, ISS; IEA; ISO
- Bloc1s6 (biogenesis of lysosomal organelles complex-1, subunit 6, pallidin): is active in, IDA PMID:23750231
- Calr (calreticulin): located in, IDA PMID:21187406; EXP PMID:8418194; IEA; ISO
- Cd4 (CD4 antigen): located in, IDA PMID:16223484
- Pdia3 (protein disulfide isomerase associated 3): located in, TAS; ISS; IEA; ISO
- Edem3 (ER degradation enhancer, mannosidase alpha-like 3): located in, IDA PMID:16431915; IEA
- Slc27a2 (solute carrier family 27 (fatty acid transporter), member 2): located in, IEA; ISO; ISS PMID:10198260
- Ugt1a1 (UDP glucuronosyltransferase 1 family, polypeptide A1): is active in, IDA PMID:22094718; IDA PMID:32093886
- Tor1a (torsin family 1, member A (torsin A)): is active in, IBA | located in, IDA PMID:20015956; ISS; IEA; ISO; 1 more
- Hpgds (hematopoietic prostaglandin D synthase): is active in, ISO PMID:3117794
- Calu (calumenin): located in, TAS; ISO
- Pdia2 (protein disulfide isomerase associated 2): located in, ISS; IEA
- Tor1b (torsin family 1, member B): is active in, IBA | located in, IDA PMID:20015956; IEA; ISO PMID:20015956
- Tor3a (torsin family 3, member A): is active in, IBA | located in, IDA PMID:10208750; IEA; ISO; ISO PMID:10208750
- Ero1b: is active in, IDA PMID:20308425

Genes annotated directly: located in, IEA (26):
- Hyou1 (hypoxia up-regulated 1)
- Uggt2 (UDP-glucose glycoprotein glucosyltransferase 2)
- Calr4 (calreticulin 4)
- Fkbp14 (FK506 binding protein 14)
- Gpx7 (glutathione peroxidase 7)
- Dnajb11 (DnaJ heat shock protein family (Hsp40) member B11)
- Fkbp7 (FK506 binding protein 7)
- Serpinh1 (serine (or cysteine) peptidase inhibitor, clade H, member 1)
- Erp29
- Colgalt2 (collagen beta(1-O)galactosyltransferase 2)
- Gpx8 (glutathione peroxidase 8 (putative))
- P4ha3 (procollagen-proline, 2-oxoglutarate 4-dioxygenase (proline 4-hydroxylase), alpha polypeptide III)
- P4ha1 (procollagen-proline, 2-oxoglutarate 4-dioxygenase (proline 4-hydroxylase), alpha 1 polypeptide)
- P4ha2 (procollagen-proline, 2-oxoglutarate 4-dioxygenase (proline 4-hydroxylase), alpha II polypeptide)
- Ces3a (carboxylesterase 3A)
- Fkbp9 (FK506 binding protein 9)
- Sil1 (SIL1 nucleotide exchange factor)
- Rcn2 (reticulocalbin 2)
- Poglut3 (protein O-glucosyltransferase 3)
- Sdf2l1 (stromal cell-derived factor 2-like 1)
- Pdia5 (protein disulfide isomerase associated 5)
- Ces3b (carboxylesterase 3B)
- Rcn1 (reticulocalbin 1)
- Cercam (cerebral endothelial cell adhesion molecule)
- Pcsk6 (proprotein convertase subtilisin/kexin type 6)
- Flt3 (FMS-like tyrosine kinase 3)

Genes annotated directly: located in, IEA; ISO (4):
- Calr3 (calreticulin 3)
- Ces1c (carboxylesterase 1C)
- Pdia4 (protein disulfide isomerase associated 4)
- Pdia6 (protein disulfide isomerase associated 6)

Genes annotated directly: located in, ISO (11):
Ache, Ces1a, Ces1b, Ces1f, Ces1h, Cln6, Entpd5, Erap1, Lyz1, Lyz2, Ptprn2

Genes annotated directly: located in, TAS; IEA (11):
Bdnf Pcsk4 Furin Pcsk5 Ngf Pcsk1 Ntf3 Ntf5 Pcsk7 Pcsk2 Il12b

Genes annotated directly: located in, ISS; IEA; ISO (12):
Ces1e, Ces1g, Colgalt1, Cyp2w1, Erp27, H6pd, Jmjd8, Plod3, Rnaset2a, Rnaset2b, Txndc16, Uggt1

Genes annotated directly: located in, TAS (14):
- Pcsk9 (proprotein convertase subtilisin/kexin type 9)
- Ins1 (insulin I)
- Wnt3a (WNT family member 3A)
- Wnt5b (WNT family member 5B)
- Ins2 (insulin II)
- Wnt6 (WNT family member 6)
- Wnt7a (WNT family member 7A)
- Wnt7b (WNT family member 7B)
- Wnt5a (WNT family member 5A)
- Il12a (interleukin 12a)
- Shh (sonic hedgehog signaling molecule)
- Wnt1 (WNT family member 1)
- Wnt3 (WNT family member 3)
- Wnt4 (WNT family member 4)

Further genes annotated to more specific terms (10):
Casq1, Casq2, Chil3, Clu, Edn1, Lrpap1, Sel1l, Srl, Syvn1, Vtn

GO term: endoplasmic reticulum lumen
The volume enclosed by the membranes of the endoplasmic reticulum.
Identifier: GO:0005788
Synonyms: cisternal lumen; endoplasmic reticulum cisterna; ER cisterna; ER lumen
Parent terms: is a intracellular organelle lumen; part of endoplasmic reticulum
Child terms with annotated genes: sarcoplasmic reticulum lumen (8); luminal surveillance complex (3); rough endoplasmic reticulum lumen (7); perinuclear endoplasmic reticulum lumen (1)
